GO term: ribosome-associated ubiquitin-dependent protein catabolic process
Species: Gallus gallus
Database: Gene Ontology annotations
Description: The chemical reactions and pathways resulting in the breakdown of a protein or peptide encoded by an aberrant message and associated with a stalled ribosome. Degradation is initiated by the covalent attachment of a ubiquitin group, or multiple ubiquitin groups, to the ribosome-associated protein.
Identifier: GO:1990116
Synonyms: ribosome-associated ubiquitin-dependent protein breakdown; ribosome-associated ubiquitin-dependent protein catabolism; ribosome-associated ubiquitin-dependent protein degradation
Parent terms: is a proteasome-mediated ubiquitin-dependent protein catabolic process
Child terms with annotated genes: CAT tailing (1)
Aspect: biological process
Evidence codes: IBA biological aspect of ancestor; IEA electronic annotation; ISS sequence or structural similarity

Genes annotated directly (7):
- ASCC2 (activating signal cointegrator 1 complex subunit 2): involved in, IEA
- ASCC3 (activating signal cointegrator 1 complex subunit 3): involved in, ISS; IEA
- RNF10 (ring finger protein 10): involved in, IBA; IEA
- TRIP4 (thyroid hormone receptor interactor 4): involved in, IBA; IEA
- LTN1 (listerin E3 ubiquitin protein ligase 1): involved in, IEA; IBA; ISS
- NEMF (nuclear export mediator factor): involved in, IBA; IEA
- RIOK3 (RIO kinase 3): involved in, IEA
